ethylmorphine pharmacodynamics pathway
Homo sapiens, Rat Genome Database Pathway Ontology annotations

The pathway of ethylmorphine-target interaction and of the biochemical or physiological responses to drug. Genetic variations can cause differences in the response of the organism to the drug.

Identifier: PW:0002527
Parent terms: is a ethylmorphine drug pathway
Evidence codes: EXP inferred from experiment

Genes annotated directly: EXP from SMPDB (30):
- CACNA1A (calcium voltage-gated channel subunit alpha1 A)
- CACNA2D2 (calcium voltage-gated channel auxiliary subunit alpha2delta 2)
- FXYD2 (FXYD domain containing ion transport regulator 2)
- ATP1B3 (ATPase Na+/K+ transporting subunit beta 3)
- ATP1B1 (ATPase Na+/K+ transporting subunit beta 1)
- GRIN1 (glutamate ionotropic receptor NMDA type subunit 1)
- OPRM1 (opioid receptor mu 1)
- ATP1B2 (ATPase Na+/K+ transporting subunit beta 2)
- KCND2 (potassium voltage-gated channel subfamily D member 2)
- SLC6A4 (solute carrier family 6 member 4)
- ATP1A1 (ATPase Na+/K+ transporting subunit alpha 1)
- KCNIP2 (potassium voltage-gated channel interacting protein 2)
- CACNB1 (calcium voltage-gated channel auxiliary subunit beta 1)
- POMC (proopiomelanocortin)
- ATP1A3 (ATPase Na+/K+ transporting subunit alpha 3)
- HTR1A (5-hydroxytryptamine receptor 1A)
- CHRNA4 (cholinergic receptor nicotinic alpha 4 subunit)
- SCN10A (sodium voltage-gated channel alpha subunit 10)
- SLC6A2 (solute carrier family 6 member 2)
- SLC6A3 (solute carrier family 6 member 3)
- SCN1B (sodium voltage-gated channel beta subunit 1)
- ADRA1A (adrenoceptor alpha 1A)
- GRIN3A (glutamate ionotropic receptor NMDA type subunit 3A)
- ATP1B4 (ATPase Na+/K+ transporting family member beta 4)
- PCSK2 (proprotein convertase subtilisin/kexin type 2)
- ATP1A2 (ATPase Na+/K+ transporting subunit alpha 2)
- CHRNB2 (cholinergic receptor nicotinic beta 2 subunit)
- DRD1 (dopamine receptor D1)
- GRIN2A (glutamate ionotropic receptor NMDA type subunit 2A)
- ATP1A4 (ATPase Na+/K+ transporting subunit alpha 4)
